Organism: Gallus gallus
Source: Gene Ontology annotations
Aspect: biological process
Evidence codes: IBA biological aspect of ancestor; IDA direct assay; IEA electronic annotation

Genes annotated directly (4):
- FOXD3 (forkhead box D3): involved in, IDA PMID:11684651
- AMBRA1 (autophagy and beclin 1 regulator 1): involved in, IEA
- LRP6 (LDL receptor related protein 6): involved in, IEA
- CHD7 (chromodomain helicase DNA binding protein 7): involved in, IBA

Further genes annotated to more specific terms (108):
HOXA3, EPHA4, MESP2, COL1A1, TBX2, HOXA1, CDH2, PTCH1, HAND2, PRICKLE1, PTN, ZIC3, PCSK5, NOG, TAF10, PDGFRA, CHRD, HOXB9, A0A8V0XX09, LOC107049953, TCAP, HOXA9, HOXD3, DACT1, RIPPLY2,
OSR1, WNT11, NOLC1, NIPBL, GSC, GATA3, BMP5, HOXD4, HOXC9, ALDH1A2, SEMA3C, PHACTR4, PLXNA2, MTHFD1, CRB2, SOX9, DLX5, TRAF6, CTDSPL2, PDCD6, HOXC11, DVL1, PEF1, TRIM71, BMPR2,
PKD1, HOXD11, MTHFD1L, PPP2R3A, WNT9A, VASP, GRHL3, ISL1, DSP, SULF2, SULF1, TBX18, A0A8V0XTP1, SHH, ARL13B, TWIST1, HOXA11, RIPPLY3, SOX11, DLL1, CTNNB1, ATP6AP2, IRX5, PLXNB2, NIPBLZ,
TGFB2, COBL, KDM2B, SIX5, CDH7, ATVR1, SCRIB, DLX2, HOXD9, RALA, ALX1, WDR60, DLX6, HOXB4, DSCAML1, HOXB3, BMPR1A, FGFR2, BMP7, GRHL2, DEAF1, LRP2, HOXA4, KBTBD8, NKX3-1,
TBXT, MESP1, LHX1, BMP4, FOXB1, PROX1, FN1, HES1

GO term: chordate embryonic development
The process whose specific outcome is the progression of the embryo over time, from zygote formation through a stage including a notochord and neural tube until birth or egg hatching.
Identifier: GO:0043009
Parent terms: is a embryo development ending in birth or egg hatching
Child terms with annotated genes: somitogenesis (20); neural plate development (2); neural crest formation (8); neural tube development (37); embryonic skeletal system development (42); pharyngeal system development (17)
